# dol-P-Man:GlcN-acyl-PI alpha-1,4-mannosyltransferase activity

Organism: Mus musculus
Source: Gene Ontology annotations
Aspect: molecular function
Evidence codes: IEA electronic annotation; ISO sequence orthology; ISS sequence or structural similarity

Catalysis of the reaction: a 2-acyl-6-alpha-D-glucosaminyl-1-(1-radyl,2-acyl-sn-glycero-3-phospho)-1D-myo-inositol + a di-trans,poly-cis-dolichyl beta-D-mannosyl phosphate = a 2-acyl-6-(alpha-D-mannosyl-(1->4)-alpha-D-glucosaminyl)-1-(1-radyl,2-acyl-sn-glycero-3-phospho)-1D-myo-inositol + a di-trans,poly-cis-dolichyl phosphate + H+.

Genes annotated directly (1):
- Pigm (phosphatidylinositol glycan anchor biosynthesis, class M): enables, ISS; ISO; IEA

Identifier: GO:0180041
Synonyms: glycosylphosphatidylinositol-mannosyltransferase I activity; GPI-MT-I activity
Parent terms: is a GPI mannosyltransferase activity; is a alpha-1,4-mannosyltransferase activity
